# stress fiber (GO:0001725)

Organism: Mus musculus
Source: miEAA, GO Annotations indirect mature

microRNAs (138):
- mmu-let-7b-5p
- mmu-miR-10a-5p
- mmu-miR-10b-5p
- mmu-miR-1187
- mmu-miR-1192
- mmu-miR-1194
- mmu-miR-1195
- mmu-miR-1198-5p
- mmu-miR-1199-5p
- mmu-miR-124-3p
- mmu-miR-125b-2-3p
- mmu-miR-129-1-3p
- mmu-miR-129-2-3p
- mmu-miR-129-5p
- mmu-miR-1298-5p
- mmu-miR-136-5p
- mmu-miR-141-3p
- mmu-miR-149-5p
- mmu-miR-15a-5p
- mmu-miR-17-5p
- mmu-miR-181a-5p
- mmu-miR-185-5p
- mmu-miR-1896
- mmu-miR-1904
- mmu-miR-190a-5p
- mmu-miR-1931
- mmu-miR-194-5p
- mmu-miR-1951
- mmu-miR-1955-3p
- mmu-miR-19b-3p
- mmu-miR-1a-3p
- mmu-miR-200a-3p
- mmu-miR-200b-3p
- mmu-miR-200c-3p
- mmu-miR-204-5p
- mmu-miR-211-5p
- mmu-miR-2136
- mmu-miR-216a-5p
- mmu-miR-216b-5p
- mmu-miR-223-3p
- mmu-miR-224-5p
- mmu-miR-23b-3p
- mmu-miR-24-3p
- mmu-miR-26a-5p
- mmu-miR-297a-5p
- mmu-miR-297b-5p
- mmu-miR-297c-5p
- mmu-miR-29b-1-5p
- mmu-miR-301b-3p
- mmu-miR-3057-3p
- mmu-miR-3059-5p
- mmu-miR-3060-3p
- mmu-miR-3064-5p
- mmu-miR-3072-3p
- mmu-miR-3076-5p
- mmu-miR-3084-3p
- mmu-miR-3085-3p
- mmu-miR-3089-5p
- mmu-miR-3095-3p
- mmu-miR-30e-5p
- mmu-miR-3110-5p
- mmu-miR-324-3p
- mmu-miR-329-3p
- mmu-miR-339-5p
- mmu-miR-340-5p
- mmu-miR-342-3p
- mmu-miR-343
- mmu-miR-3473a
- mmu-miR-3473c
- mmu-miR-3473d
- mmu-miR-34a-5p
- mmu-miR-34b-5p
- mmu-miR-34c-5p
- mmu-miR-3572-3p
- mmu-miR-362-3p
- mmu-miR-362-5p
- mmu-miR-377-3p
- mmu-miR-3964
- mmu-miR-425-5p
- mmu-miR-429-3p
- mmu-miR-450b-5p
- mmu-miR-451a
- mmu-miR-452-5p
- mmu-miR-463-5p
- mmu-miR-466a-5p
- mmu-miR-466b-5p
- mmu-miR-466c-5p
- mmu-miR-466d-5p
- mmu-miR-466e-5p
- mmu-miR-466f-3p
- mmu-miR-466f-5p
- mmu-miR-466h-5p
- mmu-miR-466i-3p
- mmu-miR-466i-5p
- mmu-miR-466j
- mmu-miR-466k
- mmu-miR-466l-5p
- mmu-miR-466m-3p
- mmu-miR-466m-5p
- mmu-miR-466n-3p
- mmu-miR-466n-5p
- mmu-miR-466o-3p
- mmu-miR-466o-5p
- mmu-miR-466p-5p
- mmu-miR-466q
- mmu-miR-467f
- mmu-miR-495-3p
- mmu-miR-5101
- mmu-miR-511-3p
- mmu-miR-5113
- mmu-miR-5123
- mmu-miR-5125
- mmu-miR-5135
- mmu-miR-541-5p
- mmu-miR-544-3p
- mmu-miR-592-5p
- mmu-miR-664-3p
- mmu-miR-665-3p
- mmu-miR-668-3p
- mmu-miR-669b-5p
- mmu-miR-669c-3p
- mmu-miR-669e-3p
- mmu-miR-669m-5p
- mmu-miR-669n
- mmu-miR-672-3p
- mmu-miR-674-5p
- mmu-miR-690
- mmu-miR-7042-5p
- mmu-miR-706
- mmu-miR-7229-3p
- mmu-miR-741-3p
- mmu-miR-758-3p
- mmu-miR-7a-5p
- mmu-miR-7b-5p
- mmu-miR-804
- mmu-miR-875-5p
- mmu-miR-882
- mmu-miR-9-5p
